# Urologic Neoplasms

Organism: Homo sapiens
Source: Enrichr library DisGeNET
Set type: genes associated with a disease
Resource: https://www.disgenet.org

Genes (11):
- VEGFA (vascular endothelial growth factor A)
- CCND1 (cyclin D1)
- EFEMP1 (EGF-like fibulin extracellular matrix protein 1)
- ATR (ATR checkpoint kinase)
- WWOX (WW domain containing oxidoreductase)
- LINC01194 (long independently transcribed non-coding RNA 1194)
- REG4 (regenerating family member 4)
- TP53 (tumor protein p53)
- SULT1A1 (sulfotransferase family 1A member 1)
- OGG1 (8-oxoguanine DNA glycosylase)
- FHIT (fragile histidine triad diadenosine triphosphatase)
